Organism: Homo sapiens
Source: DSigDB
Evidence: text mining of abstracts

Genes named with it (7):
- CYREN (cell cycle regulator of NHEJ): PMID 22617068, 22505856, 22814980, 25087554, 24602360, 20196490
- POMC (proopiomelanocortin): PMID 21400932, 23290019, 20666130, 24810446, 21496598
- BBS9 (Bardet-Biedl syndrome 9): PMID 24000746, 23135233, 23584079, 23452791, 22749457
- DDR2 (discoidin domain receptor tyrosine kinase 2): PMID 22403552, 23256724, 23425659, 21565448, 21223496, 23352970
- TRAPPC9 (trafficking protein particle complex subunit 9): PMID 19782064, 19782064, 23425659, 22014182, 21159950, 23352970
- SLC6A3 (solute carrier family 6 member 3): PMID 22487059, 21562273, 22447623, 21159950, 23352970, 21237147
- INS (insulin): PMID 20816849, 23532706, 23368939, 20838862, 20398390, 24716012

Compound: clonazepam
